# tRNA dimethylallyltransferase activity

Organism: Gallus gallus
Source: Gene Ontology annotations
Aspect: molecular function
Evidence codes: IBA biological aspect of ancestor; IEA electronic annotation

Catalysis of the reaction: adenosine(37) in tRNA + dimethylallyl diphosphate = N(6)-dimethylallyladenosine(37) in tRNA + diphosphate.

Genes annotated directly (1):
- TRIT1 (tRNA isopentenyltransferase 1): enables, IEA; IBA

Identifier: GO:0052381
Synonyms: dimethylallyl-diphosphate:tRNA dimethylallyltransferase activity; tRNA N6-adenosine-37 dimethylallyltransferase activity
Parent terms: is a transferase activity, transferring alkyl or aryl (other than methyl) groups; is a catalytic activity, acting on a tRNA
